SHOX (SHOX homeobox)
Homo sapiens, ChEA3 tissue library, ovary

Content: genes co-expressed with the factor in samples of this tissue

Co-expressed genes (300):
SPATA31G1, KCNJ14, PLA2G4D, ATAD3C, AC074019.2, LRRC69, LPAR4, TRIM22, GPM6A, ORC4, NME7, FTO, SIGLEC10, CTRC, UNGP1, SULT1B1, MARCKSL1P2, GDPGP1, MTRFR, ZNF302, SLC4A1, KCNJ15, SLC25A48, GEMIN6, KB-1980E6.2,
TMEM105, RP11-617J18.1, ALG11, KLHL33, NCALD, ZNF713, CD300E, USHBP1, PGBD4, TBCK, NANOG, RP11-307A17.2, TLCD2, CCDC90B, CLN3, RHD, CHMP3, BTBD7P1, HTN1, HOXB13, ASPA, CD209, GBP1P1, KCNJ2, TMEM182,
RP11-284B18.3, LST1, DSC2, SCGB3A2, CA5A, KCNJ3, SLC71A3P, RP11-34P1.1, CD84, CROCCP3, ZNF766, HEPACAM, NPFFR1, OPA3, SLC18A1, RP11-15G8.1, RPP14, SLC51A, CRX, PSG2, AC016712.1, CH17-64J14.4, NMUR1, DNAJC28, KPNA5,
MORC4, CFAP97D1, RPSAP48, BCL7B, MLLT3, COL28A1, HTN3, GYG2P1, SH2D3A, P2RX5-TAX1BP3, AC156455.2, SBK1, RP11-10O17.1, MPHOSPH9, TMEM45A, CFAP251, STARD8, EFHD2, CDKL1, RP1-296G17.3, WHAMMP3, ZIM3, KCTD19, ZPR1, KCNK6,
MRPS17P1, ZNF662, RP11-597A11.4, TMEM212, TUBE1, CHD5, KLLN, GABRA3, C12orf60, FGD5P1, MOGAT3, RP11-434C1.6, CACNA1A, RP11-38O23.4, ZNF554, METTL2B, ZNF324B, KIAA2012, ADAMTS7P4, ZNF490, AKAP4, CNR2, FNIP2, ZNF767P, RP11-575G13.2,
TMEM213, RP11-83A24.1, SLC38A6, TAS2R39, SERBP1P1, RILPL2, C4orf36, RASGRP3, ZNF397, NCMAP, PAQR7, DMC1, CFAP54, ZNF483, RPL32P3, ZNF726, ADCY2, ERCC4, MAP3K7CL, NTRK3, GABPB2, CABP4, OR7D2, MMP12, BCL6,
ZNF471, LRRC36, C5AR2, ZNF670-ZNF695, CSTL1, ACBD7, ANKS3, PRKN, LRRC2, GLB1L3, ZNF793, ZC3H11D, RP11-382D8.5, ST8SIA1, NGLY1, PRRG3, ZNF788P, LRRC37A9P, SLC25A16, FLI1, FBXO36, ZNF169, IGKV1D-22, TMEM266, SLC35E3,
SUOX, MECOM, MTMR12, RPS20P22, AGO2, NDUFV3, NACA4P, NPIPB4, CYP3A5, AC002543.2, GPR157, GP6, ZNF26, PRLHR, SEC14L3, NEUROD1, NIBAN3, KLRD1, HYCC2, PACRGL, RNF222, KCNE4, MTCO1P1, ZNF969P, ATXN3,
MORN3, TCTN1, RP11-216N14.7, ZNF383, RINL, RP5-1063M23.3, DNAAF1, LRRC37A, ZNF347, PLEKHA3, NPM1P14, LRTOMT, RP3-359N14.1, SLITRK5, RP11-296E7.1, TTLL6, FBXO24, PSPN, RRN3P3, ZC3H8, TCEANC, CR1, USP33, SNX22, ARL5C,
AC110926.4, SVOP, AC073065.3, TLCD3B, RP11-267M23.6, TRPV1, AC136289.1, INSYN1, CRIPTOP6, TRMT9B, SCIMP, EIF3K, MMEL1, CD3G, COX7B, RP11-44M6.3, LDHAL6CP, NADK2, RP11-354K4.1, ANP32BP1, AKR1B1P2, ZNF814, GDF6, CNOT2, CDHR4,
INO80C, XRCC6P4, SSTR2, PRELP, AC066615.1, EMCN, CA1, TMEM239, PCGF7P, RP11-598D12.1, RPL14P1, COPZ2, MYT1L, AC090453.1, TRIM26, FBXO48, ZMAT5, TVP23A, PRSS55, RAD51D, TTLL5, IFNAR2, LLNLF-187D8.1, LRRC34, WDPCP,
CEACAM19, ZNF563, ETFBKMT, TMEM192, ZNF70, HRH2, ETFB, VRK3, ADGRD2, FDPSP2, MTND4P27, TBR1, RP11-1094M14.7, VWA5B1, NEDD4, TMEM17, CDK12, ATG7, CRYBB2P1, MAN1C1, RP11-353H3.1, AL354828.1, RP11-286N22.8, RP11-97C18.1, RP11-697N18.2
